Organism: Rattus norvegicus
Source: Gene Ontology annotations
Aspect: cellular component
Evidence codes: IDA direct assay; IEA electronic annotation; ISO sequence orthology

Genes annotated directly (2):
- Psmc5: part of, IDA PMID:8710853
- Ubqln4 (ubiquilin 4): colocalizes with, IEA | part of, ISO

GO term: nuclear proteasome complex
A proteasome found in the nucleus of a cell.
Identifier: GO:0031595
Parent terms: is a proteasome complex; is a nuclear protein-containing complex; part of nuclear lumen
